Organism: Homo sapiens
Source: Enrichr library Enrichr Libraries Most Popular Genes
Set type: genes that appear most often in gene set libraries or data types
Resource: http://amp.pharm.mssm.edu/Enrichr

Genes (100):
ADCY1, ADGRB2, APLP1, ARNT2, ATP1A3, ATP2B2, ATP2B3, B3GAT1, BRSK1, BSN, C4orf36, CA11, CABP1, CADM3, CALM3, CAMK2A, CAMK2B, CEND1, CHN1, CLIP3, DIRAS2, DLG4, DLGAP1, DNAJC6, DNM1,
FAIM2, FAM131B, FAM163B, GABBR1, GDI1, GNAO1, GRIN1, HPCAL4, JPH3, JPH4, KCNA2, KCNJ9, KCNQ2, KCNT1, KIF1A, KIF3C, KIF5A, MAP1A, MAPK8IP1, MAPK8IP2, MAPRE3, MAPT, MCF2L2, NAPB, NCDN,
NCS1, NDRG4, NGEF, NPTXR, NRXN2, NYAP1, OLFM1, PACSIN1, PDZD4, PHF24, PHYHIP, PPP2R2C, PRKAR1B, PRRT2, PSD, RAB3A, RAB6B, RBFOX1, RIMS3, RP11-307A17.2, RPH3A, RUNDC3A, SCAMP5, SEPTIN3, SLC12A5,
SLC17A7, SLC22A17, SLC6A17, SLC6A7, SLC8A2, SNAP25, SNAP91, SNCB, SNPH, SPTBN4, STXBP1, SULT4A1, SV2A, SV2B, SYN1, SYN2, SYP, SYT1, SYT11, TMEM59L, TMOD2, TPPP, TTBK1, UNC13A, VSNL1

Gene list: ARCHS4 IDG Coexp
